Organism: Rattus norvegicus
Source: Gene Ontology annotations
Aspect: molecular function
Evidence codes: IBA biological aspect of ancestor; IDA direct assay; IEA electronic annotation; ISO sequence orthology; ISS sequence or structural similarity

Genes annotated directly (6):
- Enpp2 (ectonucleotide pyrophosphatase/phosphodiesterase 2): enables, IEA; ISS; ISO
- Gpld1 (glycosylphosphatidylinositol specific phospholipase D1): enables, ISO
- Hmox1 (heme oxygenase 1): enables, IDA PMID:12511545
- Pld1 (phospholipase D1): enables, IDA PMID:12431982; IEA; ISS; IBA; 1 more
- Pld2 (phospholipase D2): enables, IDA PMID:9111050; IEA; IBA; ISO
- Pld6 (phospholipase D family, member 6): enables, IEA

Shown not to apply (3):
- Pld3 (phospholipase D family, member 3): enables, ISO
- Sack1b (scaffolding CK1 anchoring protein B): enables, ISO
- Pld4 (phospholipase D family, member 4): enables, ISO

Further genes annotated to more specific terms (1):
- Napepld (N-acyl phosphatidylethanolamine phospholipase D)

GO term: D-type glycerophospholipase activity
A glycerophospholipase activity that cleaves the second phosphodiester bond between the phosphate and phospholipid, releasing a phosphatidic acid.
Identifier: GO:0004630
Synonyms: D-type phospholipase activity; phospholipase D activity
Parent terms: is a glycerophospholipase activity; is a phosphoric diester hydrolase activity
Child terms with annotated genes: GPI anchor phospholipase D activity (1); cardiolipin phospholipase D activity (1); N-acylphosphatidylethanolamine-specific phospholipase D activity (1)
